CDON (Homo sapiens): relations recorded in curated interaction databases

CDON interacts with ABL1 (IntAct/BioGRID) [PMID 19470755]; ARL14 (BioGRID) [PMID 35844135]; BOC (BioGRID/HPRD) [PMID 11782431]; CDH15 (BioGRID/HPRD) [PMID 12634428]; CDH2 (BioGRID/HPRD) [PMID 12634428]; CEACAM21 (IntAct/BioGRID) [PMID 26186194, 28514442, 33961781]; CTLA4 (BioGRID) [PMID 33961781]; CTNNB1 (BioGRID/HPRD) [PMID 12634428]; DHH (IntAct) [PMID 20519495]; EIF4B (BioGRID) [PMID 29228324]; IHH (IntAct) [PMID 20519495]; PCDH12 (IntAct/BioGRID) [PMID 28514442, 33961781]; PCDHGB1 (IntAct/BioGRID) [PMID 28514442, 33961781]; PTCH1 (IntAct) [PMID 21802063]; PVR (IntAct/BioGRID) [PMID 28514442, 33961781]; RYK (BioGRID) [PMID 33961781]; SLC39A5 (IntAct/BioGRID) [PMID 28514442, 33961781]; TGOLN2 (BioGRID) [PMID 35696571]; TNFSF8 (IntAct/BioGRID) [PMID 28514442, 33961781]; VIRMA (BioGRID) [PMID 29507755].